Organism: Mus musculus
Source: ChIP-Atlas target genes
Method: ChIP-seq peaks within 1 kb of the transcription start site, averaged over public experiments; at most 1,000 genes are listed

Genes ranked by mean peak score (1000):
Aox1, Popdc2, Eapp, Mob2, Kmt2a, Rdm1, Abcf1, Pcid2, Cul4a, Gatad2a, Sspn, Ate1, Ube2i, Rgl2, Tex14, Mylk3, Gbe1, Atxn7l1, Trmt2a, Ranbp1, Nr4a3, Calr, Tfcp2l1, BC052040, Tes,
Tecrl, Yif1b, Phf1, Rsbn1, Sgo2a, Ndufb3, Hycc2, Slc27a1, Map3k3, Lmod2, Tmed2, Psmd12, Apobec2, Trpm7, Erc1, Dhx36, AW209491, Sertad2, Nfkbia, Zfp207, Gtf3c6, Dcdc2b, P4hb, Emc2, Acoxl,
Lrrc10, Tst, Mpst, Ampd3, Pip5k1c, Ice1, Ccnl1, Pdia5, Lrrc52, Chchd1, Pdhb, Bmpr1b, Tmem201, Nedd8, Gmpr2, Kdg4, Stam, Dyrk1a, Fosl2, P2rx4, Sulf1, Uspl1, Sec14l1, Uqcc1, Urgcp,
Tbc1d14, Adprs, Cuta, Casc3, H3c6, Ndufa9, Mrnip, Zfp41, Cbr2, Bahcc1, Pias4, Fchsd2, Setd1a, Mtln, Tcf3, Eml1, Vmn2r4, Baiap2l1, Nr3c1, Amotl2, Slmap, Slc9d1, Dcun1d2, Abhd16a, Sirt3,
Psmd13, Pop7, Riok1, Cage1, Slc50a1, Rplp0, Por, Ostm1, Esrrb, Mrpl48, Commd5, Vamp4, Mettl18, BC055324, Smu1, Zfp628, Ppp3ca, Rab11fip2, Pet117, Kat14, Rnf13, Rnps1, Lrrc42, Ift25, H4c14,
Smn1, Dsc2, Zfp955a, Lmcd1, Akt2, Peak1, Hmg20a, Timm10, Zfp142, Bcs1l, Ska2, Prr11, Pdlim5, Smg1, Gabarap, Trip12, Fbxo36, Dhx35, Rapsn, Dusp18, Btrc, 4921536K21Rik, Prkar1b, Hmcn1, Dnaaf5,
Eprs1, Tasp1, Gm10778, Capn5, Ipo11, Xab2, Pet100, Pcm1, Wiz, Rilp, Rpn2, Pnrc1, Mroh8, Oasl1, Tbl2, Gnb2, Atf7, Zfp106, Asmt, Cacng2, Tti2, Dusp1, Plbd1, Rcan2, Rps27l,
Abca2, Nelfa, Capza1, Sar1a, Prmt2, Nup155, Tcte3, Dynlt2a2, Dynlt2a3, Ermard, Gpn1, Scgb1c1, Rae1, Tpra1, Uri1, Dlgap4, Setdb2, Lonp1, Gm45935, Catsperd, Cab39l, Arhgap17, Nudt15, Ccdc12, Leprot,
Sh2b1, Noct, Ciao2b, Adprhl1, Aacs, Kcnk3, Ctsd, Mrps16, Wdr43, Ppp2r5a, Tle1, Mtf2, Bltp2, Esyt2, Anp32e, Pum2, Cacna1c, Ap1m1, Mtmr10, Dglucy, Hacl2, Slc39a10, Rbm48, Pex1, Zfp869,
Ttc21b, Poldip3, Nr6a1, Pvr, Vdac2, Narf, Mtmr6, Lmbrd1, Slc39a14, Mrm3, Med31, Glod4, 4930563E22Rik, Tmem171, Stt3a, Zbtb40, Rex1bd, Fsd2, Serac1, Gtf2h5, Rbbp6, Pygo2, Fcgrt, Api5, Pigg,
Msi2, Ubap2, Tsc1, Tcea3, Brwd1, Rbm27, Metap1d, Siah1a, Rbsn, P3h1, AU022252, Ankrd10, Slc25a32, Dcaf13, Drc8, Tnnt2, Dlat, Ddit3, Ints4, Ndufc2, Gfus, Kyat3, Gpatch2l, Zfp710, Cgrrf1,
2010315B03Rik, Ptpdc1, Zdhhc7, Rpl13a, Rfx1, Mthfr, Hhatl, Clcn6, Zfp458, Apba1, Usp31, Snx16, Serbp1, Timcc, Ube2d3, Slbp, Palld, Tpr, Odr4, Adk, Rtl5, Pwwp3a, Cfap46, Taf10, Kdm8,
Sart3, Iscu, Slc51a, Ctps1, Asph, Ndufaf5, Esf1, Tmem170, Cacnb2, Mrpl44, Klhl33, Ddb1, Tnni3, Rpl15, Nkiras1, Taok3, Slc39a9, Erh, Pdss2, Osbpl8, C2cd2l, Mvk, Mmab, Pgm1, Snrpd3,
Gucd1, Hspb2, Cryab, Dip2c, Ankrd39, Uck1, Ccny, Depdc1b, Rpl5, Mapre2, Cenpc1, Cep131, Clptm1, Apbb2, Polr2a, Cox6a2, Kmt2d, Inpp4b, Mapda, Zfp955b, Nubpl, Arhgef12, Mmadhc, Wipi1, Zdhhc5,
Zfp945, Rps21, Pmp22, Dnajc11, Thg1l, Slc25a5, Rab40c, Naa35, Dner, Siah2, Cutc, Cox15, Zmym4, Scpep1, Fem1b, Prrg2, Nosip, Fxr2, Pdk2, Tmem170b, Saxo4, Klf13, Ptbp1, Mettl25, Ccdc59,
Ube2e2, Kmt5a, H2bc24, H2bc23, H2ac24, H2ac23, Ermardl1, Fbxo40, Cbr4, Afg1l, Brsk2, Ermardl2, Prdm9, Oard1, Nfya, Ddr1, Sugp1, Mau2, Cox5b, Asnsd1, Asdurf, Sec23a, Nol11, Mapk1, Ldhb,
Exo5, 9430038I01Rik, Ist1, Vps28, Set, Ddx49, Cope, Cbx8, Skp1, Fdxacb1, Cfap68, Cep350, Tmem41b, Paxx, Gatd1, Sptlc2, Cyb5r3, Vps37b, Nktr, Vps13d, Thrap3, Rhbdd2, Nudt9, Zfp51, Selenok,
Kdm3a, Atp6v0d1, Ifngr1, Trim54, Nudcd3, Rbm25, Idi1, Txndc17, 4933427D14Rik, Ctsb, Psma1, Uap1, Rora, Klf4, Efhc1, Aldh1l2, Uggt1, Pik3cb, Fn3krp, Dok5, Cfdp1, Ubr2, Cat, Zfp433, Xpo1,
Rabgap1, Lonp2, Gm32687, Ago1, Zfp446, Scg2, Wdr19, Vhl, Usp20, Ddx20, BC005624, Ggct, Crebzf, Zfp975, Tbx3, Rwdd1, Ttc9c, Myl2, Lactb, Hnrnpul2, Nck1, Hspb8, Nme2, Ikzf5, Idua,
Fmc1, Dgkq, Acadsb, Ankrd50, Zfp24, Pomt2, Orm3, Gstz1, Hdgf, Crem, Plpbp, Rsf1, Nat10, Aamdc, Srsf5, Ap4e1, Akap1, Zfp62, Sharpin, Maf1, Dcp2, Ccdc150, Srebf1, Gclm, Frmd4a,
Wdr5b, Stat5a, Golga5, Des, Rab3gap1, Eci1, Zscan20, Klf9, Gskip, Dcp1a, Atg2b, Ppp2r3a, Mcfd2, Lrrc28, Ndst2, Mccc2, Plk2, Atp5mc3, Nsun6, Ippk, Dcakd, Smpd3, Htra2, Znhit3, Snip1,
Per3, Gpr157, Fry, Atosb, Erdr1x, Dnali1, Cyrib, Cox8b, Ppp2cb, Mertk, Qtgal, Gtpbp1, Mt1, Utp4, Thap12, Derpc, Chtf8, Brat1, Pbx3, Mia2, Klhl12, Sptb, Lsm4, Lgals1, Acaa1a,
Rnf8, Hyal2, Hdhd3, Rsph3a, Trmt10b, Plaat3, Cipc, Usp5, Cdca3, Scaf1, Plcxd2, A530016L24Rik, Sertad1, Pold1, Hmox1, Tab1, Szrd1, Alpk2, Srsf6, Prdx3, Fuom, Fgf9, Cct4, Map4, Acin1,
Hyou1, Thoc1, Sf3b5, Pdp1, Hemk2, Epg5, Cebpzos, Garem1, Ptcd1, Poc5, Cpsf4, Uso1, Pold3, Mtfr1l, Ints13, G3bp2, Fgfr1op2, Sdhaf1, Rpl37, Rbm20, Ccdc71, Rxylt1, Nuak1, Exoc2, Abcg2,
Eno3, Cers6, Polr1f, Tmtc3, Tiparp, Rfc4, Cep290, Tyw1, Sbds, Ocel1, Ddx5, Cep95, Ubb, Btbd2, Atox1, Oplah, Lactb2, Abra, Steap3, Ccdc171, Ubqln1, Specc1, Napa, H2bc13, H2ac13,
Cenpu, Sf3b1, Rnf14, Myl3, Irgq, H2bc4, H2ac6, Gm6712, Mex3c, Tsc22d1, Nup54, Nrde2, Mindy2, Tsacc, Taf15, Plekhf2, Cd99l2, Cct3, Bbs10, Ubfd1, Afg2a, Rangap1, Plekhn1, Nudt6, Limch1,
Ears2, Xtbd1, Washc2, Nolc1, Klhdc7a, Acaa2, Tnfrsf21, Srp9, Ints14, Igf1r, Abhd18, Magi3, Mrps30, Fbxl18, Atp5mc2, Tpst2, Sgcd, Mrpl45, Kmt5c, Tsr3, Thoc3, Rsrc1, Mcm9, Kctd9, Gnptg,
Ezh2, D3Ertd751e, Cdca2, Creb1, Ccdc124, Trmt112, Srrm2, Prdx5, Ldha, Apba3, Traip, Nup58, Chgb, Snrpb2, Mxd4, Mrps26, C9orf72, Strit1, Rufy1, Bclaf1, Tbc1d2, Hnrnpd, Rrbp1, Kif1b, G3bp1,
Cep152, Afg3l2, 2310057M21Rik, Adissp, Twnk, Ralgapb, Mrpl43, C2cd5, Tmem65, Smpx, Klf15, Arl6ip1, Ankrd9, Wars2, Lypd6, Lrrc75b, Hint2, Vapb, Psmd8, Ndufa12, Klhl8, Cnot8, Synpo, Sh3bp5, Ndufa5,
Fyn, Asb15, Slc66a3, Mtmr3, Heatr5b, Gpatch11, Eif2s1, Atp6v1d, Tial1, Mef2c, Ddx59, Apbb1, Zc3h6, Yipf4, Grcc10, Flot1, Bard1, Timeless, Stoml2, Slc66a2, Slc25a23, Sars2, Rbm5, Mrps12, Habp4,
Clybl, Cdkn1b, Trmt10a, Rundc1, Rpl3l, Ptges3l, Mttp, Supt5, Mtx3, Mob1b, Mapt, Hsf2, Ell, Slc35e1, Prkag1, Ndufa10, Eno1, Wbp4, Mrpl34, Elf1, Abhd8, Rnf139, Ric8b, Ndufaf3, Fam76b,
Ect2, Ces1d, Cep57, Cdk5rap3, Azin1, Atp6ap1, Wbp1l, Tfb2m, Tet2, Gm38396, Cnst, Eif3b, Cep85, A930018P22Rik, Otud1, Nxn, Srpk2, Pxmp4, Nup188, Klhl26, Gfod1, Dolk, Cnga3, Tedc1, Abca7,
Zfp777, Ubl3, Mccc1, Jrk, Arpc5l, Tbc1d10c, Rsph3b, Ppp1ca, Gga2, Trio, Pdhx, Apip, Snx11, Pts, Pbx1, Pabpc4, Cdk20, Atg16l1, Lyset, Rmi1, Moap1, Hnrnpk, Dnm1l, Cnnm2, Txndc9,
Timm21, Ssbp2, Raf1, Pdcd6, Fbxo15, Eif5b, Chmp7, Brip1, Gpt, Tonsl, Nectin2, Ndufb5, Myo6, Mrpl47, Hps5, Gtf2h1, Clptm1l, Zfp623, Pdha1, Mef2a, Irf2bp2, Il15, Hjv, Fbh1, Ankrd16,
Hmgb1, Eif2b2, Adck5, Uchl5, Tut1, Rpf2, Ro60, Lpgat1, Elac2, Twf1, Rpl41, Rab8b, Lsm11, Kifc5b, Ino80, Bod1l, Atp9a, Tpcn1, Tomm40l, Syne1, Rpp21, Poc1b, Pdcl3, Drc10, Galnt4,
Creld2, Apoa2, Alg12, Zfp963, Vmn2r6, S100a16, Mphosph10, Mcee, Smndc1, Slc25a15, Rps16, Ncs1, Mtch1, Mat2a, 1700030J22Rik, Zfp97, Ttc41, Tmem205, Sphk2, Rpl18, Il2, Hsp90b1, Ccdc159, Atp8a1, Aftph,
Rptor, Rbpj, Map3k8, Hsp90ab1, H2bc12, H2ac12, Gpr155, Zfyve19, Suclg1, Sp1, Retsat, Elmod3, Dnajc17, Trp53rkb, Slc12a4, Myo9b, Mbip, Haus8, Gtf2b, Glcci1, Dipk2a, Cdc14a, Tcof1, Suco, Pinx1,
Frmd6, Coq10a, Armh3, St7, Sh3bgr, Esco2, Cspp1, Cops5, Trappc2b, Ypel5, Slc35e2, Prpf4, Mesd, Cdc26, Zeb1, Phactr3, Mtr, Ctbp1, Actn2, Pank3, Clock, Capzb, Zfp1006, Phyh, Gnptab,
Clu, Cdiptos, Cdipt, Usp18, Sun2, Psmd1, Polr3e, Eif4a1, Aph1c, Zfp36l2, Rnf31, Psme2, Invs, Il15ra, H1f3, Fbxl19, Erp44, Dhps, Vegfb, Kdm4b, Kctd20, Gins4, Ctu1, Chaf1a, Arhgef1,
Zfp800, Mrpl9, Med6, Clp1, Carnmt1, Tcta, Rhoa, Depp1, Caprin1, Zscan26, Polr1has, Polr1h, Tcea1, Senp8, Rdh13, Prickle1, Pih1d1, Myo9a, Slc72a1, Got1, Entpd5, Cog2, Bbof1, Aldh16a1, Tprkb

Factor: Nkx2-5 (NK2 homeobox 5)
